Organism: Mus musculus
Source: miEAA, miRTarBase mature

microRNAs (1):
- mmu-miR-24-3p

microRNA set: Rps6kl1
